# PMC5442857-12014 2017 9155 MOESM3 ESM.xlsx-up-fiftieth-Unnamed 10

Organism: Homo sapiens
Source: Enrichr library Rummagene signatures
Set type: gene sets mined from supplementary tables of open-access papers
Resource: https://rummagene.com/

Labelled up (49):
HAPLN1 LGALS1 GLB1L2 SLC37A1 B3GNT5 POMGNT2 PGM1 MAN1A1 DPM3 B3GALNT1 ALG12 CHST5 GXYLT1 GLA CHST6 PGM2L1 AGL SLC2A6 FUT8 LGALS8 MGAT5 GALNT10 B4GALNT1 B4GALT2 ST3GAL6
POFUT4 LARGE1 GNPTAB UGT3A2 B3GNT4 SLC37A4 CHST15 B4GAT1 MAN2B2 LGALS3BP B4GALNT4 GFOD1 UGT3A1 CHST2 HSPG2 NAGA SMUG1 EDEM1 GALNT12 GALNT14 GLT8D1 COLGALT1 PIGZ B3GALT4

Study: PMC5442857
